Organism: Xenopus laevis
Source: Gene Ontology annotations
Aspect: molecular function
Evidence codes: IEA electronic annotation

Genes annotated directly (1):
- abcb6.L (ATP binding cassette subfamily B member 6 (LAN blood group) L homeolog): enables, IEA

GO term: ABC-type heme transporter activity
Catalysis of the reaction: ATP + H2O + heme(in) = ADP + phosphate + heme(out).
Identifier: GO:0015439
Synonyms: ATP-dependent heme transmembrane transporter activity; haem-transporting ATPase activity; heme-transporting ATPase activity
Parent terms: is a heme transmembrane transporter activity; is a ABC-type transporter activity
